Structure: anterior lateral line primordium
Species: Danio rerio
Database: Alliance of Genome Resources curated wild-type expression
Description: A migrating group of cells originating from an anterior lateral line placode.  The primordium deposits neuromasts and interneuromasts between them during its migration.
Identifier: ZFA:0005117
Synonyms: anterior lateral line primordia
Parent terms: is a lateral line primordium; part of anterior lateral line system
Aspect: zebrafish anatomy

Genes expressed here (7):
- hmx3a (H6 family homeobox 3a): (Pharyngula:Prim-25, RNA in situ) PMID:20043901; (Pharyngula:Prim-15, RNA in situ) PMID:11025218
- pcsk5a (proprotein convertase subtilisin/kexin type 5a): (Pharyngula:Prim-25, RNA in situ) PMID:20882679
- grinaa (glutamate ionotropic receptor NMDA type subunit associated protein 1a): (Hatching:Long-pec, RNA in situ) PMID:31171717
- epcam (epithelial cell adhesion molecule): (Pharyngula:Prim-25, RNA in situ) PMID:16552761
- st3gal1l (ST3 beta-galactoside alpha-2,3-sialyltransferase 1, like): (Pharyngula:Prim-25, RNA in situ) PMID:25534026
- anos1a (anosmin 1a): (Pharyngula:Prim-25, immunohistochemistry) PMID:18585376
- negaly6 (neuromast-expressed gpi-anchored lymphocyte antigen 6): (Pharyngula:Prim-25, RNA in situ) PMID:25586305
